# NCI-H1915

Organism: Homo sapiens
Source: Harmonizome dataset Klijn et al., Nat. Biotechnol., 2015 Cell Line Gene Mutation Profiles
Set type: cell line
Association: gene-cell line associations by mutation of gene in cell line
Measurement: single nucleotide polymorphism by microarray

Human non-small cell lung cancer cell line. (BRENDA Tissue and Enzyme Source Ontology, BTO_0004426)

Genes (130):
- ABL1 (ABL proto-oncogene 1, non-receptor tyrosine kinase)
- ADAM19 (ADAM metallopeptidase domain 19)
- ADIRF (adipogenesis regulatory factor)
- AHNAK2 (AHNAK nucleoprotein 2)
- AMIGO2 (adhesion molecule with Ig like domain 2)
- ARHGAP40 (Rho GTPase activating protein 40)
- ARHGEF2 (Rho/Rac guanine nucleotide exchange factor 2)
- ASAP1 (ArfGAP with SH3 domain, ankyrin repeat and PH domain 1)
- ATP5MF-PTCD1 (ATP5MF-PTCD1 readthrough)
- ATXN7 (ataxin 7)
- BARD1 (BRCA1 associated RING domain 1)
- BCAN (brevican)
- BDP1 (BDP1 general transcription factor IIIB subunit)
- C11orf68 (chromosome 11 open reading frame 68)
- CAPRIN2 (caprin family member 2)
- CCDC91 (coiled-coil domain containing 91)
- CCN2 (cellular communication network factor 2)
- CCNB3 (cyclin B3)
- CCNT2 (cyclin T2)
- CDKN2A (cyclin dependent kinase inhibitor 2A)
- CEBPZ (CCAAT enhancer binding protein zeta)
- CENPE (centromere protein E)
- CEP83 (centrosomal protein 83)
- CREBZF (CREB/ATF bZIP transcription factor)
- CRYBG2 (crystallin beta-gamma domain containing 2)
- DDIAS (DNA damage induced apoptosis suppressor)
- DLGAP5 (DLG associated protein 5)
- DOK3 (docking protein 3)
- DST (dystonin)
- FASTKD1 (FASTK mitochondrial RNA regulator 1)
- FBN1 (fibrillin 1)
- FKBP15 (FKBP prolyl isomerase family member 15)
- FOXN2 (forkhead box N2)
- FOXRED2 (FAD dependent oxidoreductase domain containing 2)
- FRRS1 (ferric chelate reductase 1)
- FSCN2 (fascin actin-bundling protein 2, retinal)
- GLI3 (GLI family zinc finger 3)
- GPR158 (G protein-coupled receptor 158)
- GTF2H1 (general transcription factor IIH subunit 1)
- GTF3C3 (general transcription factor IIIC subunit 3)
- HDAC4 (histone deacetylase 4)
- HRAS (HRas proto-oncogene, GTPase)
- HSPG2 (heparan sulfate proteoglycan 2)
- HTT (huntingtin)
- IQGAP3 (IQ motif containing GTPase activating protein 3)
- IQSEC1 (IQ motif and Sec7 domain ArfGEF 1)
- KAT2B (lysine acetyltransferase 2B)
- KDM4A (lysine demethylase 4A)
- KEAP1 (kelch like ECH associated protein 1)
- KITLG (KIT ligand)
- LARS1 (leucyl-tRNA synthetase 1)
- LEPROT (leptin receptor overlapping transcript)
- LRP10 (LDL receptor related protein 10)
- LRRC8E (leucine rich repeat containing 8 VRAC subunit E)
- MAPK8IP3 (mitogen-activated protein kinase 8 interacting protein 3)
- MKI67 (marker of proliferation Ki-67)
- MMP10 (matrix metallopeptidase 10)
- MYBPH (myosin binding protein H)
- MYD88 (MYD88 innate immune signal transduction adaptor)
- NAGLU (N-acetyl-alpha-glucosaminidase)
- NOL4L (nucleolar protein 4 like)
- OGFOD2 (2-oxoglutarate and iron dependent oxygenase domain containing 2)
- PCDHB13 (protocadherin beta 13)
- PDCD11 (programmed cell death 11)
- PGLS (6-phosphogluconolactonase)
- PINX1 (PIN2 (TERF1) interacting telomerase inhibitor 1)
- PITX1 (paired like homeodomain 1)
- PLEC (plectin)
- PPP1R7 (protein phosphatase 1 regulatory subunit 7)
- PRKDC (protein kinase, DNA-activated, catalytic subunit)
- PRR22 (proline rich 22)
- PRRC2A (proline rich coiled-coil 2A)
- PTCD1 (pentatricopeptide repeat domain 1)
- PWP1 (PWP1 homolog, endonuclein)
- RALGDS (ral guanine nucleotide dissociation stimulator)
- RB1CC1 (RB1 inducible coiled-coil 1)
- RCHY1 (ring finger and CHY zinc finger domain containing 1)
- RECQL5 (RecQ like helicase 5)
- REPIN1 (replication initiator 1)
- RESF1 (retroelement silencing factor 1)
- REV1 (REV1 DNA directed polymerase)
- RHNO1 (RAD9-HUS1-RAD1 interacting nuclear orphan 1)
- RHOT1 (ras homolog family member T1)
- ROBO1 (roundabout guidance receptor 1)
- RPRD2 (regulation of nuclear pre-mRNA domain containing 2)
- RRAGC (Ras related GTP binding C)
- SCRIB (scribble planar cell polarity protein)
- SEL1L3 (SEL1L family member 3)
- SERGEF (secretion regulating guanine nucleotide exchange factor)
- SKIL (SKI like proto-oncogene)
- SLF1 (SMC5/6 complex localization factor 1)
- SMAP2 (small ArfGAP2)
- SNAI2 (snail family transcriptional repressor 2)
- SREBF2 (sterol regulatory element binding transcription factor 2)
- SREK1IP1 (SREK1 interacting protein 1)
- SRM (spermidine synthase)
- SRPK3 (SRSF protein kinase 3)
- STARD9 (StAR related lipid transfer domain containing 9)
- SZT2 (SZT2 subunit of KICSTOR complex)
- TFG (trafficking from ER to golgi regulator)
- TGM1 (transglutaminase 1)
- THAP5 (THAP domain containing 5)
- TMEM80 (transmembrane protein 80)
- TP53 (tumor protein p53)
- TRIM39 (tripartite motif containing 39)
- TRIM39-RPP21 (TRIM39-RPP21 readthrough)
- TRPM8 (transient receptor potential cation channel subfamily M member 8)
- TRPS1 (transcriptional repressor GATA binding 1)
- TSLIG3A (tRNA splicing ligase complex subunit 3A)
- TTF2 (transcription termination factor 2)
- UBE2J2 (ubiquitin conjugating enzyme E2 J2)
- UBR5 (ubiquitin protein ligase E3 component n-recognin 5)
- UCK2 (uridine-cytidine kinase 2)
- UNC13A (unc-13 homolog A)
- USP35 (ubiquitin specific peptidase 35)
- USP5 (ubiquitin specific peptidase 5)
- VGLL3 (vestigial like family member 3)
- WWOX (WW domain containing oxidoreductase)
- XYLB (xylulokinase)
- ZFHX4 (zinc finger homeobox 4)
- ZFTA (zinc finger translocation associated)
- ZKSCAN1 (zinc finger with KRAB and SCAN domains 1)
- ZKSCAN2 (zinc finger with KRAB and SCAN domains 2)
- ZMIZ1 (zinc finger MIZ-type containing 1)
- ZNF404 (zinc finger protein 404)
- ZNF638 (zinc finger protein 638)
- ZNF692 (zinc finger protein 692)
- ZNF804A (zinc finger protein 804A)
- ZNF812P (zinc finger protein 812, pseudogene)
- ZNF862 (zinc finger protein 862)
